Organism: Homo sapiens
Source: Harmonizome dataset GeneRIF Biological Term Annotations
Set type: biological term
Association: gene-biological term associations from literature-supported statements describing functions of genes
Measurement: association by literature curation

Genes (16):
BCL2, BRAF, BRCA1, CDH1, CDX2, EGFR, ITGAV, ITGB3, KDR, MAPK7, MDM2, MIR373, PRKCD, TFR2, TFRC, UBE2C

Gene list: sugggest
